# Hypercholesterolemia

Organism: Homo sapiens
Source: Enrichr library PheWeb 2019
Set type: genes mapped to variants associated with a trait
Resource: http://pheweb.sph.umich.edu/

Genes (35):
- SDK2 (sidekick cell adhesion molecule 2)
- PROK2 (prokineticin 2)
- CADM1 (cell adhesion molecule 1)
- MYC (MYC proto-oncogene, bHLH transcription factor)
- SNX29 (sorting nexin 29)
- ASAH1 (N-acylsphingosine amidohydrolase 1)
- TMEM131L (transmembrane 131 like)
- ADRA1B (adrenoceptor alpha 1B)
- LBH (LBH regulator of Wnt signaling pathway)
- IL22 (interleukin 22)
- SLC10A2 (solute carrier family 10 member 2)
- STIM2 (stromal interaction molecule 2)
- ZCCHC24 (zinc finger CCHC-type containing 24)
- STK3 (serine/threonine kinase 3)
- GNG7 (G protein subunit gamma 7)
- KANK4 (KN motif and ankyrin repeat domains 4)
- SERTAD2 (SERTA domain containing 2)
- ZNF804A (zinc finger protein 804A)
- NLRP4 (NLR family pyrin domain containing 4)
- PDE8B (phosphodiesterase 8B)
- TGFBR3 (transforming growth factor beta receptor 3)
- MYOZ1 (myozenin 1)
- ATP5F1EP2 (ATP synthase F1 subunit epsilon pseudogene 2)
- IL26 (interleukin 26)
- LCLAT1 (lysocardiolipin acyltransferase 1)
- ADGRA1 (adhesion G protein-coupled receptor A1)
- MYCBP2 (MYC binding protein 2)
- ADCY5 (adenylate cyclase 5)
- KCNH6 (potassium voltage-gated channel subfamily H member 6)
- SERINC5 (serine incorporator 5)
- PPIE (peptidylprolyl isomerase E)
- NDUFA8 (NADH:ubiquinone oxidoreductase subunit A8)
- NLRP11 (NLR family pyrin domain containing 11)
- USP43 (ubiquitin specific peptidase 43)
- CDC42EP3 (CDC42 effector protein 3)
